autosomal recessive intellectual developmental disorder 50
Xenopus tropicalis, Alliance of Genome Resources disease annotations

An autosomal recessive intellectual developmental disorder that has material basis in homozygous mutation in the EDC3 gene on chromosome 15q24.

Identifier: DOID:0081213
Synonyms: EDC3-RELATED CONDITION; INTELLECTUAL DISABILITY, AUTOSOMAL RECESSIVE 50; Mental Retardation, Autosomal Recessive 50; MRT50
Parent terms: is a autosomal recessive intellectual developmental disorder
Evidence codes: IEA electronic annotation

Associated genes (1):
- edc3 (enhancer of mRNA decapping 3): implicated via orthology, IEA based on EDC3 (Hsa)
